# Amyotrophic Lateral Sclerosis, Familial

Organism: Homo sapiens
Source: DisGeNET, curated associations
Class: Disease or Syndrome

Associated genes (48):
- SOD1 (superoxide dismutase 1): score 0.40; CTD; 19 papers
- CNTF (ciliary neurotrophic factor): score 0.32; CTD; 1 papers
- CASP1 (caspase 1): score 0.31; CTD; 1 papers
- HSF1 (heat shock transcription factor 1): score 0.31; CTD; 1 papers
- NEFH (neurofilament heavy chain): score 0.31; CTD; 0 papers
- XIAP (X-linked inhibitor of apoptosis): score 0.30; CTD; 1 papers
- BCL2L1 (BCL2 like 1): score 0.30; CTD; 1 papers
- BSG (basigin (Ok blood group)): score 0.30; CTD; 1 papers
- CALB2 (calbindin 2): score 0.30; CTD; 1 papers
- CD7 (CD7 molecule): score 0.30; CTD; 1 papers
- CD68 (CD68 molecule): score 0.30; CTD; 1 papers
- CLU (clusterin): score 0.30; CTD; 1 papers
- CREBBP (CREB binding lysine acetyltransferase): score 0.30; CTD; 1 papers
- CST3 (cystatin C): score 0.30; CTD; 1 papers
- CTSD (cathepsin D): score 0.30; CTD; 1 papers
- DCTN1 (dynactin subunit 1): score 0.30; CTD; 0 papers
- FGF6 (fibroblast growth factor 6): score 0.30; CTD; 1 papers
- FMO1 (flavin containing dimethylaniline monoxygenase 1): score 0.30; CTD; 1 papers
- FOS (Fos proto-oncogene, AP-1 transcription factor subunit): score 0.30; CTD; 1 papers
- GABRA1 (gamma-aminobutyric acid type A receptor subunit alpha1): score 0.30; CTD; 1 papers
- GBX2 (gastrulation brain homeobox 2): score 0.30; CTD; 1 papers
- GDI1 (GDP dissociation inhibitor 1): score 0.30; CTD; 1 papers
- GFAP (glial fibrillary acidic protein): score 0.30; CTD; 1 papers
- GRIA3 (glutamate ionotropic receptor AMPA type subunit 3): score 0.30; CTD; 1 papers
- JAK3 (Janus kinase 3): score 0.30; CTD; 1 papers
- JUND (JunD proto-oncogene, AP-1 transcription factor subunit): score 0.30; CTD; 1 papers
- KIF3C (kinesin family member 3C): score 0.30; CTD; 1 papers
- LDLR (low density lipoprotein receptor): score 0.30; CTD; 1 papers
- PDGFA (platelet derived growth factor subunit A): score 0.30; CTD; 1 papers
- PENK (proenkephalin): score 0.30; CTD; 1 papers
- PON1 (paraoxonase 1): score 0.30; CTD; 1 papers
- PRPH (peripherin): score 0.30; CTD; 0 papers
- RXRA (retinoid X receptor alpha): score 0.30; CTD; 1 papers
- SELPLG (selectin P ligand): score 0.30; CTD; 1 papers
- SHC1 (SHC adaptor protein 1): score 0.30; CTD; 1 papers
- SNAI1 (snail family transcriptional repressor 1): score 0.30; CTD; 1 papers
- TIAM1 (TIAM Rac1 associated GEF 1): score 0.30; CTD; 1 papers
- TLE3 (TLE family member 3, transcriptional corepressor): score 0.30; CTD; 1 papers
- TMSB4X (thymosin beta 4 X-linked): score 0.30; CTD; 1 papers
- TNF (tumor necrosis factor): score 0.30; CTD; 1 papers
- VIM (vimentin): score 0.30; CTD; 1 papers
- WNT7A (Wnt family member 7A): score 0.30; CTD; 1 papers
- INA (internexin neuronal intermediate filament protein alpha): score 0.30; CTD; 1 papers
- SIX2 (SIX homeobox 2): score 0.30; CTD; 1 papers
- LAT (linker for activation of T cells): score 0.30; CTD; 1 papers
- DBX1 (developing brain homeobox 1): score 0.30; CTD; 1 papers
- GSX2 (GS homeobox 2): score 0.30; CTD; 1 papers
- OTOG (otogelin): score 0.30; CTD; 1 papers

UMLS: C4551993
